GO term: resolution of DNA recombination intermediates
Species: Caenorhabditis elegans
Database: Gene Ontology annotations
Description: The cleavage and rejoining of intermediates, such as Holliday junctions, formed during DNA recombination to produce two intact molecules in which genetic material has been exchanged.
Identifier: GO:0071139
Synonyms: resolution of recombination intermediates
Parent terms: is a DNA metabolic process; part of DNA recombination
Aspect: biological process
Evidence codes: IMP mutant phenotype; NAS non-traceable author statement

Genes annotated directly (4):
- rmh-1 (RecQ-mediated genome instability protein 1 homolog): involved in, NAS PMID:34252074
- rmif-2 (RecQ-mediated genome instability protein 2 homolog): involved in, NAS PMID:34252074
- top-3A (DNA topoisomerase 3): involved in, NAS PMID:34252074
- him-6 (RecQ-like DNA helicase blm-1): involved in, IMP PMID:25036527; NAS PMID:34252074

Complexes and other annotated entities (1):
- BTR double Holliday Junction dissolution complex: involved in, NAS PMID:34252074
